Gene list: HSP78
Species: Saccharomyces cerevisiae
Database: Enrichr library PPI Hub Proteins
Set type: proteins that physically interact with the named protein or belong to its complex
Resource: http://amp.pharm.mssm.edu/X2K

Genes (745):
MSE1, TAF1, NPT1, GIS2, UBP14, FAR7, KTI11, PUS1, ECM29, ASE1, KAP104, KEL3, TRM2, TEF1, RPL7A, RAD30, POP1, PUP1, LRP1, YUH1, GAS5, ARO4, FAR8, PST2, THO2,
PIP2, RTG2, MSC3, BDH1, ORC1, SEC13, RTF1, MYO2, DIG1, SPT4, SSB2, CLF1, SRV2, BUL1, FOB1, RPC40, COG8, ENP1, AYR1, SHP1, VAS1, RRP42, UBP12, REB1, MCM5,
ISW2, LSG1, LSB6, HXK2, HSP31, MTC1, IMG2, ENT5, RSC4, IMH1, SDS24, TAF5, SRP68, BAT2, MCM2, SVL3, RPT2, MAK21, IES4, ASF1, PWP1, DBP10, LSM2, LYS5, END3,
ERG10, RKM2, SPO16, THR4, RRP43, COG6, PRP3, PPG1, MIA40, RDH54, SWC4, RPL43A, GTO1, NSE4, ORC4, RPO21, CST6, RNT1, RSC9, CSE2, HAT1, GAS1, RPB5, TOP1, PSF3,
RPN9, CHS3, MYO3, BUD27, RTN1, PUS7, SNT1, PSH1, SSN2, MOT3, ERB1, NEW1, CWC22, MRPL50, CCT8, NUP60, CHD1, TPD3, RGA2, SMX2, IKI3, XRN1, VPS75, TPA1, ECM5,
BCY1, IPP1, POL2, UBP6, PEX18, GCN1, SSB1, DBP5, RPH1, LYS2, GIP2, AAP1, UGP1, SSA1, MEF2, CDC34, SNU114, OLA1, ARP5, HCM1, ROX3, SOH1, RPN3, DAK1, BUD7,
SPT20, THS1, HEM12, TCB2, NDC80, RAD53, IES2, TFC4, NUM1, POB3, MRPS5, SEC7, ADE17, SAC1, SKI7, CDC24, TBF1, CCR4, RFC1, SWI6, IPI1, PDX1, ARO2, RIO1, ATP14,
EFG1, SMX3, UBP3, APL2, TAF9, MSN2, IML2, HDA3, YIP5, ORC3, ALA1, RPB9, HTA2, EDC2, PFK2, NMD5, TOM1, IMD3, RAD57, CAP2, CDC73, IMD4, FAP1, TGL2, PRT1,
MRPL17, BRE5, MSY1, VID22, PHO13, RPN5, ARP8, SBP1, YNG2, YDJ1, ELP2, ARP4, NOG2, SDA1, BRR2, NET1, RFA1, CBF5, CGI121, HXK1, GAR1, ACS2, SRB4, PKR1, BCK1,
RAP1, ULS1, PIH1, LTP1, SFP1, MPH1, NUT1, POL3, COP1, KIN3, SWT1, SAP185, IFM1, SNF8, SMC3, RPF2, MPD2, SRB6, CHS6, ARX1, MIP6, SPT16, PUF6, NNF1, PUS9,
TDP1, MIS1, DBP6, SIP5, RIO2, EAF5, URB2, NSG2, NAM8, VPH2, FUN12, ECM1, PAT1, HHF1, PRE2, RAS1, IES1, DIS3, GLO3, TIF1, SMD3, SPP382, WTM1, TEL1, IRR1,
MDM20, ASF2, SHC1, KAP114, SET2, ECM2, SRO9, DNA2, NOP56, ERG4, GUP1, THP1, ESF2, OSW1, RRP5, RTT103, UME1, SGF73, DDP1, MET18, RIX1, PHO23, UTP22, COG7, ECM16,
UTP21, BRE1, PRP6, NTC20, UTP18, RPL7B, CDC37, RPC17, IES5, RRP45, MCM3, ENT1, YPT53, DBF2, TGL5, DSS1, SWR1, LRG1, SEC27, IES3, MSH6, LYS20, SCP1, MYO5, EAF7,
UBP10, CDC39, RPO26, SOF1, LSM3, RPN11, THR1, NMT1, FPR3, ASK10, EAF3, RPN1, LEU9, MSI1, NPL3, RFA2, CAM1, ADY3, ADE1, HXT10, SVF1, ABZ1, PBP1, NOC3, SLF1,
FIP1, TAO3, RNR4, AHC2, CET1, NUP84, ESA1, CFT2, ORC5, GCV2, NTR2, BNI1, PRP22, CCT6, RAD23, SDO1, YAP1, SWC7, TMA17, POL1, TVP38, VAC14, FES1, PDS5, HMT1,
ACO1, GPT2, RPS26B, RSC1, WHI2, TRZ1, PPT1, SRP40, SFL1, DOG1, CDC48, KRI1, VPS55, DSN1, TPS1, HIS7, SSZ1, INO80, BCH1, PRP31, FAR1, TRP2, SSA2, CRM1, YHC1,
RPC37, SWH1, UMP1, SSL1, TSC11, PFD1, TRP5, MEC1, SGT1, UTP4, MDM32, RPC82, SPP41, CIT2, DPL1, MRPL10, RNR1, ROT1, LAM1, LSM5, MYO4, POL12, SMC1, PSY2, CKA2,
NOP14, VMA4, MSB1, CIN8, MCM4, OGG1, ALK1, STB3, GCD11, ABF1, GLG1, STI1, SSL2, HCH1, HSP104, MTR4, PRP45, SPO22, HTB1, NSE3, HRD1, MTR3, UTP14, ATG11, MLP1,
SFH1, MRM1, PFS2, PFK1, ACC1, RAD27, TOR1, HTZ1, HIR2, URB1, PRE8, SPE1, VID30, IGO2, TAF14, SWC3, HIS4, NAM7, CAB3, PAF1, HDA2, RAD51, DBP7, DUN1, TOP2,
YEL1, FMP23, MET12, MDH1, UBP15, ISW1, SCH9, RPN8, STO1, TIF5, SSF1, SKG3, UTP5, MSN5, TMA19, MRC1, SRC1, CDC43, PRE6, HTA1, SEC31, RPL12A, RGA1, ECM4, ILS1,
FUN30, UBA1, NMA111, DCD1, NOP58, SPT3, TRM3, URA8, RPC31, PHO4, RCO1, RAD34, SUI2, HSP82, SEC23, TMS1, GON7, MMS2, CSR1, RPA2, YAP3, IDP3, RCL1, RSC2, FAB1,
RDL2, HSH155, DOC1, RPN7, VPS8, PRP8, UTP9, YPK2, BTS1, SSA4, SAM1, PSF1, DST1, RAT1, NAB3, ALD4, RHO5, SAT4, PSY4, DIA2, CHS5, MCM1, PAM1, SEM1, FSH2,
RIC1, IOC4, PML1, CIN1, TFC1, INP54, CDC20, SAC6, GIC1, RRP6, IPI3, SIR3, ROD1, AVO1, LSP1, GIS1, RRP7, MRP1, PPH3, TAF13, YPT7, CYS3, PRP40, SUP35, MDS3,
FKH2, ATG26, UFD4, DRE2, GSY1, PSP1, HAP5, TRE1, SME1, GCN20, PTA1, NOP2, PRE7, SPP1, RPP2A, NSP1, CAR1, CCT4, PRP43, ISM1, TFC6, RNR2, SSE1, NUP2, SRB5,
IML1, GPI13, GIN4, ABP140, NAT1, UTP8, TIF35, SPC1, RET1, NUP133, GID7, TUP1, TOF1, CEX1, SLP1, VPS15, CPR6, MSS2, ATG3, SAY1, HUL4, MSC1, SIR2, KAE1, SKI2,
TAZ1, RPL1A, TPS3, RIX7, RGR1, MSS4, HAM1, MYO1, YAR1, SUB2, BUD6, TFA1, NAT3, RRI2, EAF1, APS3, PIF1, LAP2, SLX8, URA2, PDC1, TEF4, EAF6, KAP95, HCA4,
UTP10, PRS5, APM1, MAS2, RPS0B, UTP13, POG1, MRPL37, IWR1, TRX2, RMD8, EDC3, ESF1, ECM10, GLT1, MRF1, RNH203, IDH2, CWC21, RTT102, BRL1, THP2, SEC24, MRP7, FMS1,
RPT5, CLN2, PKC1, COQ9, NOC2, ARO9, BCH2, YPP1, MCM22, ACF2, UBP2, RPN6, TSR1, LSM6, NOP7, FRA1, ARC40, MRP4, PEP8, STE20, VPS71, PAA1, SRP14, MAG2, GDH1,
SER1, EPL1, RPN10, MFT1, RPT6, FUN19, SNU66, TRM1, CWC27, TIF4631, ORC6, RPC34, RPN2, HHT1, VIP1, SWP82, SSD1, DOA1, CIS1, LYS4, MBP1, KCS1, SWC5, UFD2, TIF4632,
YHB1, BDF1, ROT2, UBA2, LEU1, TRS85, TAH1, RIM1, BOI2, TRS31, AAC1, CLA4, POL5, CTF3, SIN3, CHL4, FSF1, PIG1, TSC10, GCD10
